# PMC4797178 F5

Organism: Homo sapiens
Source: Enrichr library PFOCR Pathways 2023
Set type: genes read from a pathway figure of a published paper
Resource: https://pfocr.wikipathways.org/

Genes (18):
- TGFB3 (transforming growth factor beta 3)
- ETS1 (ETS proto-oncogene 1, transcription factor)
- CDH2 (cadherin 2)
- HMGA2 (high mobility group AT-hook 2)
- MRTFA (myocardin related transcription factor A)
- SMAD4 (SMAD family member 4)
- HEY1 (hes related family bHLH transcription factor with YRPW motif 1)
- ILK (integrin linked kinase)
- SMAD2 (SMAD family member 2)
- MRTFB (myocardin related transcription factor B)
- HGF (hepatocyte growth factor)
- LEF1 (lymphoid enhancer binding factor 1)
- TGFB2 (transforming growth factor beta 2)
- SMAD3 (SMAD family member 3)
- MMP2 (matrix metallopeptidase 2)
- ID2 (inhibitor of DNA binding 2)
- NOTCH1 (notch receptor 1)
- SP1 (Sp1 transcription factor)

Study: PMC4797178
